Organism: Homo sapiens
Source: miEAA, GO Annotations indirect mature

microRNAs (58):
hsa-let-7b-5p, hsa-miR-1-3p, hsa-miR-106a-5p, hsa-miR-106b-3p, hsa-miR-106b-5p, hsa-miR-1277-5p, hsa-miR-1304-3p, hsa-miR-137-3p, hsa-miR-17-5p, hsa-miR-190a-3p, hsa-miR-193b-5p, hsa-miR-20a-5p, hsa-miR-20b-5p, hsa-miR-22-3p, hsa-miR-24-3p, hsa-miR-26b-5p, hsa-miR-3153, hsa-miR-3170, hsa-miR-326, hsa-miR-330-5p, hsa-miR-335-5p, hsa-miR-342-3p, hsa-miR-342-5p, hsa-miR-34a-5p, hsa-miR-3609,
hsa-miR-3924, hsa-miR-4263, hsa-miR-4284, hsa-miR-4463, hsa-miR-450a-1-3p, hsa-miR-4651, hsa-miR-4664-5p, hsa-miR-4667-5p, hsa-miR-4700-5p, hsa-miR-4772-3p, hsa-miR-4799-5p, hsa-miR-5011-5p, hsa-miR-505-3p, hsa-miR-519d-3p, hsa-miR-526b-3p, hsa-miR-542-3p, hsa-miR-548ah-5p, hsa-miR-576-5p, hsa-miR-608, hsa-miR-637, hsa-miR-6733-5p, hsa-miR-6737-5p, hsa-miR-6739-5p, hsa-miR-6747-5p, hsa-miR-6756-5p,
hsa-miR-6766-5p, hsa-miR-6812-5p, hsa-miR-6819-5p, hsa-miR-6855-5p, hsa-miR-6890-3p, hsa-miR-7155-5p, hsa-miR-8089, hsa-miR-93-5p

microRNA set: mesenchyme development (GO:0060485)
